Organism: Xenopus laevis
Source: Alliance of Genome Resources disease annotations
Evidence codes: IEA electronic annotation

Associated genes (2):
- dnmbp.L (dynamin binding protein L homeolog): implicated via orthology, IEA based on DNMBP (Hsa)
- dnmbp.S (dynamin binding protein S homeolog): implicated via orthology, IEA based on DNMBP (Hsa)

Disease: cataract 48
A cataract that has material basis in homozygous mutation in the DNMBP gene on chromosome 10q24 and is characterized by infantile or early-childhood cataracts and visual impairment.
Identifier: DOID:0070354
Synonyms: CTRCT48; DNMBP-RELATED CONDITION
Parent terms: is a autosomal recessive disease; is a cataract
